# ZNF575 (zinc finger protein 575)

Organism: Homo sapiens
Source: ChEA3 tissue library, endocrine glands
Content: genes co-expressed with the factor in samples of this tissue

Co-expressed genes (300):
CAPNS1, HIRIP3, PRKCSH, FCF1P2, XXCOS-LUCA11.5, RAB11B, CAPG, AP1M2, SPRYD3, ZBTB42, ZNF865, OR7E14P, PRKAR1B, RAB25, F8A1, ZNF784, SACK1H, PTPA, TEX261, RNF187, ST14, CRB3, ODAD4, ANXA11, SLC25A23,
DNAJB2, PERP, SDF4, GTF2F1, TSPAN9, TTC9, CPLANE2, CDIPT, ARF3, SCAF1, CSRP1, AGPAT1, REXO4, PKP3, RETREG2, DYNC2I2, TNK1, ZNF768, CLDN7, RP13-608F4.5, LSR, SIGIRR, ZBTB22, PRRC2A, PPP1R11,
CCHCR1, NHLRC1, NFKBIL1, DAP, ZNF777, CTSZ, RFXAP, CENPB, LINGO1, HNRNPA0, SSH3, RING1, AGPAT2, NCSTN, SART1, KDELR1, HMCES, CCDC92, SORBS3, NFIC, AC006449.1, AC006449.2, FOXP4, HABP4, MYO1C,
EIF3C, IGSF8, DDR1, HNRNPD, PTMS, CCNO, ZDHHC5, TMED9, PRSS16, PRR14, ISY1-RAB43, SHKBP1, FBXL16, GNB2, GPR27, TMEM141, FIZ1, PPARD, ARHGDIA, CDK16, NELFB, HNRNPUL2, RAB41, GNL1, FKBP8,
BLVRA, SMPD2, DYNLRB2, ZBTB4, ENTPD2, APH1A, PRSS8, PPDPF, CD151, GIT1, U2AF2, C19orf73, PDAP1, DNASE2, MAGEE1, PRR12, RNPEP, ASB12, NAGA, ATP5PBP5, PLEKHB1, NUCB1, TIGD4, PCK2, CHMP6,
PGRMC2, VAMP8, FBXW4, TCEAL3, RIBC2, RP11-848P1.7, RAB11FIP3, DDAH2, CBX7, CLDN4, FLOT2, TEF, RNF224, SH2B2, TATDN2, ORMDL3, CSNK1D, PIP5K1C, SPINT1, VANGL2, DMTN, RAB5B, SH2D4A, TMEM54, GAA,
ZBTB12, CNKSR1, PXN, DRAP1, STXBP2, HRAS, KDF1, SNPH, ARTN, EFHD1, FAAH2, CAPN1, CIZ1, ABHD12, TAF15, SOWAHA, TLE5, SLC39A7, PPIC, TMEM129, YWHAE, MAP4, EEFSEC, CTDNEP1, SEPTIN8,
DND1P1, P3H3, GTPBP6, SPINT2, MCIDAS, SLC39A1, RUSF1, CAMSAP3, PRPF6, CANT1, TGFBR3L, ELMO3, TMEM125, TJP3, ACTR1B, AXIN1, SLC35A4, CDC50B, GSK3A, ZNF837, MEN1, ITPK1, PRR36, TRIM26, MPND,
METRNL, NPM2, ADGRL1, RPL8, AKT1, ZNF319, USF2, KRTCAP3, IRX2-DT, SMARCB1, PHC1P1, MLLT1, TMEM214, FLII, AC072052.7, MAP3K11, LPAR2, WFDC2, LRRC20, ABHD8, MYH14, RALY, PFKL, MLF2, TMC4,
ADORA1, GIPC1, DENND1C, CPTP, STK16, EIF2AK1, CHST14, GMIP, CLPTM1L, PCGF2, JUP, TNIP2, B3GALT6, TEAD3, EMD, AF186192.5, SSBP4, TNFSF12, AGAP3, DAG1, SLC16A13, CHMP1A, AC012314.1, AC012314.2, AC012314.3,
AC012314.4, AC012314.5, AC012314.6, ANXA9, CHST1, ECI1, TRIM47, EIF4E3, GRINA, PPM1M, RGS14, FZD2, DLX3, ZFAND3, ZER1, ZNF428, CFAP184, CDK18, S100A11, RP11-163E9.2, PPP1R26, PYGO2, PRPF19, MAF1, SH3GLB2,
CTXN1, HCG4, HDGF, DBI, UCK1, CFAP298, CEP170B, MGAT4B, CTD-2331H12.5, TMEM9B, ATP13A1, HSFX1, PCSK1N, HNRNPA2B1, ADAP1, FLOT1, HNRNPA1, CAPZB, CD9, ARL8A, YKT6, SMARCD1, CA11, CCDC61, DIAPH1
